Organism: Homo sapiens
Source: Enrichr library DepMap WG CRISPR Screens Sanger CellLines 2019
Set type: genes whose CRISPR knockout reduces the fitness of a cancer cell line
Resource: https://depmap.org/

Genes (260):
ADAT3, SNX6, RPN1, MAF, RFK, PFN1, MVD, DAXX, STN1, TAFAZZIN, ISCA2, EED, TRPM7, NAMPT, ARHGAP24, LIAS, HSP90B1, ZMAT5, KRTAP9-2, DOHH, OGDH, ZCRB1, ZNF98, BARD1, NBAS,
LUC7L2, GFPT1, KRTAP5-7, PPP2R3C, SDHA, TELO2, DYRK1A, RAB7A, IFNA21, TFDP1, CERS5, UTP23, TAF6L, KRTAP4-4, SLC25A40, CDIN1, CACNG3, BOLA3, BRD7, MAGED4B, MCL1, GTF2H3, CBX3, ATP5MJ, NOP53,
PAF1, TAF2, FMC1-LUC7L2, TADA2B, MCTS1, CMC1, IMMT, THAP11, AHCYL1, NMNAT1, PPP3CB, ATF4, WDR7, METTL15, OAZ1, MRPS18C, UBE2H, KRTAP5-5, TUBG2, HNRNPM, RPL10, ARHGAP11B, TOMM20, IFNA4, EMC7,
IRF4, UBE2G2, CMTR1, PHGR1, ASCC3, GOT2, RPL29, DDX43, POT1, ITPK1, CTC1, THG1L, SVIP, TNPO1, ARFRP1, WAC, TYMS, UROD, GOLT1B, UPF3B, PRKRIP1, ALG9, BORA, COX19, PPCS,
ZNF431, FTSJ3, CAB39, CCND2, COX7C, DHODH, FAM91A1, ADAR, RAP1B, PTBP1, FRG2C, PFAS, UMPS, PSMG2, ZNF141, XPO5, ZNF705G, CA5A, POU5F1, HNRNPA3, HIGD2A, SUCLA2, PPP2CA, PMM2, GPHRA,
CCNC, VPS41, DPY30, BCS1L, CFAP20, RAD51D, SCAP, EIF2B1, SARNP, MRPS33, SNAP23, SDHB, CEP55, MYH9, ASH2L, ATP1B3, ENAH, IDI1, TAF8, SMG7, NOC4L, MRPL41, EIF4E2, MEN1, LGALS9C,
DNAJC11, CFAP47, IGF1R, ZRSR2, CYCS, DROSHA, ALG13, TFB2M, MARCHF5, XRCC3, GMNN, LLPH, CHCHD3, DPM1, ARL1, ZNF285, PIK3CA, IPMK, MPDU1, IQCB1, TAF13, FAAP24, TADA3, ZNF212, TRAIP,
MED24, MTHFD1, UGT1A5, FDPS, PGM3, SGF29, SLC4A7, PTMS, SDHD, GLMN, KRAS, ATP5MGL, ATP5F1C, H3C15, SEC63, PIM2, ATL2, NMT1, FPGS, SEL1L, ERLN, ANKMY2, MED23, SUPT4H1, MMGT1,
PPP1R15B, LIPT1, BTF3L4, NDC1, DDX51, MIX23, MRPL48, EAPP, RGS13, RNF24, SASS6, XRCC2, DLD, VPS36, FAF2, SMAD7, PDCD5, RAB6A, YWHAE, RPS19BP1, PSMC5, FNTB, RARS2, DAP, SPANXN2,
FAM50A, CNOT9, IPPK, TAF5L, MANF, MCPH1, AHCY, DLST, SMS, SLC2A1, CFL1, COG8, VPS37A, SLIRP, MRGBP, KRTAP12-4, SUGT1, HK2, FAR2, GNB1L, CUL2, ANP32B, FERRY3, KLF16, FLVCR1,
GABPB1, CAD, CRLS1, GPX4, ACIN1, UQCRQ, KIF14, RAD51B, DNAJC9, MED1

Gene set: RPMI-8226
